Organism: Homo sapiens
Source: Enrichr library DisGeNET
Set type: genes associated with a disease
Resource: https://www.disgenet.org

Genes (25):
CD44, PPL, MGMT, ORM2, XRCC2, EZH2, FAS, DNMT1, ADH1B, ADH1A, CYP2E1, CYP1A1, ADH5, MAP2K1, PDLIM7, CALCA, ADH1C, HDAC9, ATM, ALDH2, PIK3CA, SMUG1, CTAG1B, ADH4, CTAG1A

Gene set: Pharyngeal Carcinoma
